# PGM5-AS1

Organism: Homo sapiens
Source: Enrichr library lncHUB lncRNA Co-Expression
Set type: genes whose expression correlates most with the named gene across public RNA-seq samples
Resource: https://amp.pharm.mssm.edu/lnchub/

Genes (100):
TPM2 CNN1 TRPC4 INPP5A C8orf88 RAB23 MRGPRF OSR2 LSM11 TGFB1I1 RAP1A ITGB1BP2 PDZRN4 DMPK PDZRN3 FLNC ILK TNS1 ACTG2 RBFOX3 NIBAN1 PDLIM7 CACNA1C FOXF1 SORBS1
CALD1 CPED1 CFL2 TCF23 GTF2A1L LIMS2 FLNA CSRP1 PDLIM3 ARHGAP10 CASQ2 SPEG RASL12 AOC3 DES PPP1R14A PPP1R12B ANGPTL1 FBXL22 SPOP SMTN TSHB TAF10 SYNM CACNA1H
TMEM200B RAB9B MYH11 MOB2 MSRB3 POPDC2 MYL9 ASB2 PALLD PGM5 CDC42EP3 KANK2 SLC2A4 NEXN KCNMA1 STON1 SGCA BAG2 DACT3 ACTA2 HSPB6 PCP4 LMOD1 SYNPO2 FERMT2
TAGLN ANTXR2 PCSK7 PPP1R12A PLN SLMAP SVIL SRF TPM1 JPH2 MAP3K20 TSPAN2 ADRB3 SELENOM DSTN PRELP DIXDC1 VCL MYOCD MYLK IRAG1 ITGA8 RBPMS2 NDE1 KCNMB1
